Organism: Homo sapiens
Source: Harmonizome dataset DisGeNET Gene-Disease Associations
Set type: disease
Association: gene-disease associations curated from genetic association studies
Measurement: genetic association by data aggregation from genome-wide association and other genetic association studies

Genes (5):
- SLC10A1 (solute carrier family 10 member 1)
- SPINK1 (serine peptidase inhibitor Kazal type 1)
- GPD2 (glycerol-3-phosphate dehydrogenase 2)
- AFP (alpha fetoprotein)
- SLC25A13 (solute carrier family 25 member 13)

Set: Citrin Deficiency
Citrin deficiency is a rare autosomal recessive urea cycle defect characterized clinically by recurring episodes of hyperammonemia and associated neuropsychiatric symptoms in the adult-onset form (citrullinemia type 2, see this term), and by transient cholestasis and variable hepatic dysfunction in the neonatal form (neonatal intrahepatic cholestasis due to citrin deficiency, see this term). (Orphanet Rare Disease Ontology, Orphanet_247582)
Link: https://www.disgenet.org/browser/0/1/0/C1997910
